RNA (guanine-N7)-methylation (GO:0036265)
Homo sapiens, miEAA, GO Annotations indirect mature

microRNAs (26):
hsa-miR-3605-5p, hsa-miR-642a-5p, hsa-miR-204-3p, hsa-miR-6875-3p, hsa-miR-3153, hsa-miR-3154, hsa-miR-379-5p, hsa-miR-4668-5p, hsa-miR-4451, hsa-miR-1193, hsa-miR-4650-3p, hsa-miR-4646-5p, hsa-miR-1277-3p, hsa-miR-5004-5p, hsa-miR-6739-5p, hsa-miR-1470, hsa-miR-2392, hsa-miR-6894-5p, hsa-miR-3910, hsa-miR-885-5p, hsa-miR-4298, hsa-miR-3529-5p, hsa-miR-605-3p, hsa-miR-4667-3p, hsa-miR-6733-5p,
hsa-miR-136-5p
